Organism: Rattus norvegicus
Source: miEAA, miRWalk GO mature

microRNAs (5):
rno-miR-1-3p rno-miR-15b-5p rno-miR-16-5p rno-miR-221-3p rno-miR-222-3p

microRNA set: GO0048536 spleen development
